Organism: Homo sapiens
Source: DisGeNET, all sources
Class: Neoplastic Process

Score 0.3 or more (3):
SST, IFNA1, MEN1

Score below 0.1, mostly text-mined (6):
- VIP (vasoactive intestinal peptide)
- CRH (corticotropin releasing hormone)
- NPY (neuropeptide Y)
- SCT (secretin)
- TAC1 (tachykinin precursor 1)
- TH (tyrosine hydroxylase)

Disease: Pancreatic Cholera
UMLS: C0086768
